# FOXJ2 (forkhead box J2)

Organism: Homo sapiens
Source: ChEA3 tissue library, endocrine glands
Content: genes co-expressed with the factor in samples of this tissue

Co-expressed genes (300):
PRPH2, CNNM3, NCKIPSD, TMEM127, RXRA, SGK1, NUCB1, ARF3, PTPN23, CASR, LRP10, OSGIN2, BCL2L2, FAM107B, GREM2, DCTN1, MYO5A, TINF2, GIGYF2, RAPGEF5, ACVR1B, ADAM23, EPOP, VMO1, N4BP3,
ANXA7, RAB11FIP5, CRACD, GATA3, DCAF12L2, H1-0, C10orf71, FBLN1, TM4SF5, PCDHAC2, CD109, YPEL2, PEX5, EPHA7, PPM1H, PIK3C2G, KL, PLA2G4A, CCDC86, MEF2D, SLC36A1, PCDHAC1, PHKA1, IRX3, RNF217,
CADM4, PVALB, KIF13B, EPN3, IPMK, IFIH1, MSX2, RP5-1187M17.10, MICOS10-NBL1, DMRT2, PLP1, DMRT3, PAX1, YPEL5, VAPB, TFE3, ATP7B, LRFN5, MBP, MGAT4A, ACTN4, ENPEP, LYNX1, SLC17A5, DENND1C,
ACSL3, SMKR1, ZCCHC14, EMX1, CTC-281F24.5, PRDM4, TNFSF10, CXCL16, RP11-1134I14.4, ACTR1B, GMIP, EEIG1, ROR2, PLCL1, BSPRY, SIX1, LANCL1, FOXL2, ZNF664, INPP1, SLC12A4, PDE4A, SAP30L, PMEL, ANKRD34B,
AHCYL1, FAM171A1, POU2F3, PLA1A, CTDSP2, KIF5B, SCRN1, TNFRSF18, LRRC61, MICALL1, PRLR, CLIC6, FRMPD4, CD59, ENTREP2, PLAT, PTN, SPOCK3, TOM1L1, SGPP2, MYO6, ESPN, TEAD2, SREBF2, TMEM221,
EIF2AK1, TMEM185B, NFIC, RGP1, OTUD1, NUCB2, HMCES, EPB41L3, COL26A1, ESRRG, GLTPD2, NDRG1, GCNT1, TAPBP, PHC1P1, MYO1D, UPF1, PALLD, HMGXB3, STK38L, SRCAP, GCM2, CD4, GAA, FGF19,
ABLIM3, MEIS3P1, GJA1, RHOV, TAF15, ARHGAP35, PPP1R3D, PACS1, CDC42BPB, SEPTIN5, PPY, MT-ATP8, RTN1, ARHGEF37, ARHGAP44, CLIP1, SLC7A7, NLRP5, RP11-407N17.3, FILIP1L, GPR160, HSPB8, NAGA, ZBED10P, TDRKH,
TJP2, SHTN1, PRRC2A, CHRNA4, RAB15, ZBTB4, RAB3GAP1, NAA20, ATP5PBP5, LDAF1, CYB561, SLC7A8, TATDN2, UGP2, MAGEE1, PPM1B, MINK1, RTKN, BX842568.2, SYCP2L, TNK1, MORN5, DNAH11, LARP1, ATP9A,
B4GALNT3, ADGRG2, EFCAB14, EIF4E3, CBX7, LRRFIP1, CDIPT, DHRS7, SYK, PPP1R26, MAP7, HCG4P3, EZR, COBL, DMTN, ANO6, CISD1, FAM131B, PGCKA1, KLF17P2, MTMR1, AKR1C3, FBXL14, RCAN1, RAB17,
FAM25C, SLC22A23, NEXMIF, DSC2, ATP6AP2, DENR, METTL24, STAU1, CLTRN, PDGFC, MLLT6, ELOVL2, TSPAN9, SLC35A4, BX842568.1, SCAMP5, PIEZO1, SETD1B, STT3A, BORCS6, SLC25A23, RHOQ, KANSL1L, PGM5P4, TPSP2,
CSNK1D, LOC102723475, FBP1, GLS, SLC4A2, RCBTB1, FBXO3, BCORL1, LACC1, MOGS, CAB39L, NUAK1, HSFX1, AC013461.1, SLC39A2, CGN, CFAP95, DSG2, PRSS22, ETS2, CANT1, PIP5K1C, TMEM72, MAFB, FAAH2,
CHD3, CRIM1, DNAJB12, EHF, EIF4G2, RTN4, CABCOCO1, SELENOI, TEAD3, TNFRSF21, ZBTB22, SNRNP200, DIRAS1, FUCA2, CDC50A, ARHGEF18, CHDH, KIF1C, PDCD6IP, RAP1GAP2, UPK3A, ZC3H13, RAB19, DAXX, ZNF768
